Cathepsin F (CTSF)
Therapeutic Target Database, patented-recorded target

Gene: CTSF
Synonyms: CATSF
Class: Peptidase
EC number: EC 3.4.22.41
Function: Has also been implicated in tumor invasion and metastasis. Thiol protease which is believed to participate in intracellular degradation and turnover of proteins.

Drugs by highest clinical status
Patented: PMID27998201-Compound-5 (inhibitor); PMID27998201-Compound-12 (inhibitor)
Investigative: HOMOPHENYLALANINYLMETHANE (inhibitor); BENZOYL-TYROSINE-ALANINE-METHYL KETONE (inhibitor); PMID22686657C(R)-26 (inhibitor); WRR-99 (inhibitor); Benzoyl-Arginine-Alanine-Methyl Ketone (inhibitor); WRR-112 (inhibitor)
